Organism: Macaca mulatta
Source: Gene Ontology annotations
Aspect: molecular function
Evidence codes: IBA biological aspect of ancestor; IEA electronic annotation

Genes annotated directly (5):
- NSD1 (nuclear receptor binding SET domain protein 1): enables, IEA; IBA
- SETD2: enables, IEA; IBA
- ASH1L: enables, IEA
- SETD3 (SET domain containing 3, actin N3(tau)-histidine methyltransferase): enables, IEA
- SETD5 (SET domain containing 5): enables, IEA

Genes annotated directly: enables, IBA; IEA (4):
- SMYD2 (SET and MYND domain containing 2)
- SETMAR (SET domain and mariner transposase fusion gene)
- NSD2 (nuclear receptor binding SET domain protein 2)
- NSD3 (nuclear receptor binding SET domain protein 3)

Further genes annotated to more specific terms (2):
SMYD3, SMYD5

GO term: histone H3K36 methyltransferase activity
Catalysis of the reaction: S-adenosyl-L-methionine + histone H3 L-lysine (position 36) = S-adenosyl-L-homocysteine + histone H3 N6-methyl-L-lysine (position 36). This reaction is the addition of a methyl group to the lysine residue at position 36 of the histone H3 protein.
Identifier: GO:0046975
Synonyms: histone H3K36 methylase activity; histone lysine N-methyltransferase activity (H3-K36 specific); histone methylase activity (H3-K36 specific); histone methyltransferase activity (H3-K36 specific); histone-H3K36 methyltransferase activity
Parent terms: is a protein-lysine N-methyltransferase activity; is a histone H3 methyltransferase activity
Child terms with annotated genes: histone H3K36 dimethyltransferase activity (4); histone H3K36 trimethyltransferase activity (4)
